Metallo-beta-lactamase fold containing family
Homo sapiens, HGNC gene groups

The metallo-β-lactamase (MBL) superfamily constitutes a group of proteins found in all domains of life that share a characteristic αββα fold with the ability to bind transition metal ions. Such metal binding sites may have divalent transition metal ions like Zn(II), Fe(II)/Fe(III) and Mn(II), and are located at the bottom of a wide cleft able to accommodate diverse substrates. The name was adopted after the first members of the superfamily to be studied experimentally: a group of zinc-dependent hydrolytic enzymes conferring bacterial resistance to β-lactam antibiotics.    Proteins belonging to the MBL superfamily usually combine at least one MBL domain with additional domains that provide different functions, such as substrate recognition or binding to other polypeptides, in a modular fashion. Thus, MBL superfamily members grasp the metal-assisted water-activation ability of the MBL domain in order to perform a wide variety of hydrolytic reactions. References: PMID:26805042.

Identifier: HGNC group 1613
Child terms with annotated genes: MBL domain containing glyoxalase 2 subfamily (7); MBL fold containing DNA/RNA interacting subfamily (9)

Members (2):
- NAPEPLD (N-acyl phosphatidylethanolamine phospholipase D)
- CMAHP (cytidine monophospho-N-acetylneuraminic acid hydroxylase, pseudogene)

Further genes annotated to more specific terms (16):
- CPSF2 (cleavage and polyadenylation specific factor 2)
- CPSF3 (cleavage and polyadenylation specific factor 3)
- DCLRE1A (DNA cross-link repair 1A)
- DCLRE1B (DNA cross-link repair 1B)
- DCLRE1C (DNA cross-link repair 1C)
- ELAC1 (elaC ribonuclease Z 1)
- ELAC2 (elaC ribonuclease Z 2)
- ETHE1 (ETHE1 persulfide dioxygenase)
- HAGH (hydroxyacylglutathione hydrolase)
- HAGHL (hydroxyacylglutathione hydrolase like)
- INTS11 (integrator complex subunit 11)
- INTS9 (integrator complex subunit 9)
- LACTB2 (lactamase beta 2)
- MBLAC1 (metallo-beta-lactamase domain containing 1)
- MBLAC2 (metallo-beta-lactamase domain containing 2)
- PNKD (PNKD metallo-beta-lactamase domain containing)
